Gene list: Ganglioside GT1c (d18:0/16:0)
Species: Homo sapiens
Database: Harmonizome dataset HMDB Metabolites of Enzymes
Link: http://www.hmdb.ca/metabolites/HMDB11994
Set type: metabolite
Association: protein-metabolite associations by manual literature curation
Measurement: association by literature curation

Genes (39):
PLEKHA8, PIGB, B3GNT5, NPC2, GLTPD2, GM2A, PLEKHA8P1, B3GALT5, PIGP, PIGL, CD1D, PIGC, PIGV, GPAA1, PIGH, PIGM, GLTP, CD1E, PIGU, CPTP, PIGT, CD1B, PIGO, PIGW, PIGK,
PIGX, PIGF, LBP, GBGT1, PIGY, PIGA, PIGS, CD1C, PIGG, CD1A, PIGN, PIGQ, GBA2, PIGZ
